Organism: Sus scrofa
Source: Gene Ontology annotations
Aspect: molecular function
Evidence codes: IEA electronic annotation; ISS sequence or structural similarity

Genes annotated directly (1):
- GAL (galanin and GMAP prepropeptide): enables, IEA; ISS

GO term: type 1 galanin receptor binding
Binding to a type 1 galanin receptor.
Identifier: GO:0031764
Parent terms: is a galanin receptor binding
